Organism: Canis lupus familiaris
Source: Gene Ontology annotations
Aspect: molecular function
Evidence codes: IEA electronic annotation

Genes annotated directly (1):
- PIGR: enables, IEA

GO term: polymeric immunoglobulin binding
Binding to a J-chain-containing polymeric immunoglobulin of the IgA or IgM isotypes.
Identifier: GO:0001790
Parent terms: is a immunoglobulin binding
